CORL23
Homo sapiens, Harmonizome dataset CCLE Cell Line Gene Expression Profiles

disease: carcinoma, large cell (Cell Line Ontology, CLO_0002585)

Set type: cell line
Association: gene-cell line associations by differential expression of gene across cell lines
Measurement: gene expression by microarray

High expression (313):
PAEP, TEAD4, TSPAN9, IL37, CHCHD6, MRPL3, TIGAR, CORO6, SLC27A1, PARP11, SLC41A3, LRATD2, KISS1, OR51B5, AXDND1, NKRF, PHLDB2, TXNRD3, TRAP1, PIK3R4, TGM4, DOC2A, LOC100507140, RASA1, RUVBL1,
NETO2, NUFIP1, CPAMD8, NPAS2, OR51B2, EEFSEC, APEX2, TBL3, SLC9A7, PASD1, FAM9B, PHF2P1, CACNG6, ACP6, FGF23, RYK, WDR74, ZNF148, HPDL, CNBP, TMC5, THAP4, SUGT1P1, MYH16, LCN1,
ACAD9, PSORS1C2, CHST6, LTA4H, CALB2, CHRNB1, HPRT1, ANGEL1, EFHD2, MYC, BEST4, NPRL3, TSNARE1, TOP1, ADRA1B, OR51B4, DRC12, CCDC70, PLAT, CLDN9, ABCB7, WSCD1, LMTK3, LPCAT4, PBDC1,
IL36R, PC, NAGS, RAB7A, APCDD1L, LHX6, PODXL2, CITED4, SLC25A22, CLCN2, LOC554206, MTMR1, DNAAF3, SAV1, PALB2, SLMAP, RRP9, DHODH, RPAP1, CGREF1, RPP25, ATG2A, SNX33, DUS2, TPO,
METTL27, WNK4, CSTF2, NMRAL1, RBMX2, CRYBA1, HES7, HBE1, KRAS, WRNIP1, MOSMO, EGR4, ETFRF1, CLBA1, NOP10, DAP, NALF2, GJB3, KRT33B, DDX47, MRPS30, CMTR2, HMGA1, ABHD1, GNPDA1,
HAUS7, LONRF3, CLMB, WFDC12, ELMO3, SNHG20, B3GALT1, UMPS, GOLT1A, BACH1, OTUB2, RFT1, MPI, DNAJB5, TMEM42, NUP210P1, TUBGCP4, ISY1, PFDN2, FCRLB, MARCHF4, C6orf15, RIPOR3, SEC14L1, ABCC12,
DCAF4, KLHL36, PRMT5, BATF2, ZFP64, POLR1G, FGF11, INO80, DPP9, SRPX2, HS6ST2, TUT1, UBALD1, UVRAG-DT, KLHDC4, SPNS2, SERPINF2, SAGE1, ANAPC13, EARS2, NAA20, KARS1, ELOVL6, OR51I1, FASTKD3,
CTU2, REN, MNT, PRND, AKAP12, BRIX1, MAT1A, NCCRP1, ITCH, ITPRIPL2, PLTP, ESF1, DDO, SMURF2, TCP11L2, BARX2, MAP2K1, PPM1J, OXLD1, INTS14, NSMCE1, CST9, SLC13A3, LOC100129104, METTL26,
RGS10, TMEM51-AS1, MRPS2, TPRA1, PICSAR, GAR1, DNAH2, COL13A1, MARCO, RAD9A, TRMT5, ZBTB33, PELP1, ZNHIT2, ARHGEF1, PRMT3, MYH6, LARGE2, NDUFAB1, CNTNAP4, LDHD, CADM4, BRWD3, CDK7, KRTCAP3,
TCEAL4, DGKH, YDJC, NEDD4L, PLEKHG7, HMOX2, NEURL2, FAM216A, MRPL36, SYNE4, FAM199X, ZNF597, TRAF7, UTP14A, ENTR1, GRPEL1, ANO1, MIX23, IL33R, TSR3, ATP6V1C2, ANKRD34A, KLK6, DPH6, LOC100505478,
ZNRD2, SNHG10, SIX4, ENKD1, TOMM34, TMEM213, PGBD4, SLC5A1, GEMIN5, SMURF1, KRT75, MIB2, GAN, COX4I2, RNF113A, FBXO28, TGIF2, KIF2B, CIB3, PDE8B, ATG9B, BRAF, RHPN1-AS1, BCS1L, UTP4,
DOCK9, LETM2, NUDT16L2P, ABTB2, MRPL4, FOXQ1, RAD50, LMTK1, LINC02880, PTGDR2, TNNC2, IDS, NAT10, HRK, ZSWIM1, LRG1, GALNT18, WNT7A, NKAP, KCTD5, TSLIG2, GFER, FUT8, GMPR2, TAF1A,
MIR9-1HG, RHOF, FGF13, DDX10, RAI14, DUSP5, IRAK1, SYTL4, TNNI3, ELK3, THBD, SBSN, TREML4

Low expression (132):
- CCDC92 (coiled-coil domain containing 92)
- SPRR2C (small proline rich protein 2C (pseudogene))
- ATP2B1 (ATPase plasma membrane Ca2+ transporting 1)
- H2AZ2 (H2A.Z variant histone 2)
- FAABTP (fatty acid amide binding transmembrane protein)
- OR2B2 (olfactory receptor family 2 subfamily B member 2)
- DKFZp434L192 (uncharacterized protein DKFZp434L192)
- KRCC1 (lysine rich coiled-coil 1)
- CA10 (carbonic anhydrase 10 (inactive))
- SLC1A4 (solute carrier family 1 member 4)
- ST8SIA2 (ST8 alpha-N-acetyl-neuraminide alpha-2,8-sialyltransferase 2)
- RUBCNL (rubicon like autophagy enhancer)
- ODF1 (outer dense fiber of sperm tails 1)
- SANBR (SANT and BTB domain regulator of CSR)
- MMD (monocyte to macrophage differentiation associated)
- TRIM4 (tripartite motif containing 4)
- CEP19 (centrosomal protein 19)
- ZC3H12D (zinc finger CCCH-type containing 12D)
- LOC100506489
- RCBTB2 (RCC1 and BTB domain containing protein 2)
- EEIG2 (EEIG family member 2)
- KIAA0232 (KIAA0232)
- SLAMF8 (SLAM family member 8)
- GCSAML (germinal center associated signaling and motility like)
- DKFZP434J0226
- CASQ1 (calsequestrin 1)
- SLC25A2 (solute carrier family 25 member 2)
- RTL3 (retrotransposon Gag like 3)
- C2orf76 (chromosome 2 open reading frame 76)
- RNF14 (ring finger protein 14)
- LOC100130856
- NCOA1 (nuclear receptor coactivator 1)
- KATNAL1 (katanin catalytic subunit A1 like 1)
- ARL8A (ARF like GTPase 8A)
- RFPL1 (ret finger protein like 1)
- GCLM (glutamate-cysteine ligase modifier subunit)
- POFUT4 (protein O-fucosyltransferase 4)
- SMARCE1 (SWI/SNF related BAF chromatin remodeling complex subunit E1)
- MARCHF2 (membrane associated ring-CH-type finger 2)
- CFAP184 (cilia and flagella associated protein 184)
- RBM3 (RNA binding motif protein 3)
- DZIP1L (DAZ interacting zinc finger protein 1 like)
- IFNAR2 (interferon alpha and beta receptor subunit 2)
- LPAR4 (lysophosphatidic acid receptor 4)
- IFT25 (intraflagellar transport 25)
- TRAPPC2 (trafficking protein particle complex subunit 2)
- SLC35D1 (solute carrier family 35 member D1)
- FZD1 (frizzled class receptor 1)
- CCL16 (C-C motif chemokine ligand 16)
- CDKN2C (cyclin dependent kinase inhibitor 2C)
- STX2 (syntaxin 2)
- FAM219A (family with sequence similarity 219 member A)
- SLC30A10 (solute carrier family 30 member 10)
- SRP14 (signal recognition particle 14)
- DSTNP2 (DSTN pseudogene 2)
- DPYSL2 (dihydropyrimidinase like 2)
- LINC00486 (long independently transcribed non-coding RNA 486)
- TPMT (thiopurine S-methyltransferase)
- TIGD6 (tigger transposable element derived 6)
- VAX2 (ventral anterior homeobox 2)
- CIBAR1-DT (CIBAR1 divergent transcript)
- CHCT1 (CHD1 helical C-terminal domain containing 1)
- EBF1 (EBF transcription factor 1)
- RABIF (RAB interacting factor)
- FBXO43 (F-box protein 43)
- SP5 (Sp5 transcription factor)
- KLHL22 (kelch like family member 22)
- MORC1 (MORC family CW-type zinc finger 1)
- SON (SON DNA and RNA binding protein)
- LOC100128993 (uncharacterized LOC100128993)
- ENY2 (ENY2 transcription and export complex 2 subunit)
- CRTAM (cytotoxic and regulatory T cell molecule)
- RNF19A (ring finger protein 19A, RBR E3 ubiquitin protein ligase)
- TYMS (thymidylate synthetase)
- PKD2 (polycystin 2, transient receptor potential cation channel)
- CRP (C-reactive protein)
- ISX (intestine specific homeobox)
- WSB1 (WD repeat and SOCS box containing 1)
- ARPC5 (actin related protein 2/3 complex subunit 5)
- GJB6 (gap junction protein beta 6)
- DRC3 (dynein regulatory complex subunit 3)
- ASXL3 (ASXL transcriptional regulator 3)
- CPB1 (carboxypeptidase B1)
- PDE1A (phosphodiesterase 1A)
- CCDC126 (coiled-coil domain containing 126)
- MAP3K3 (mitogen-activated protein kinase kinase kinase 3)
- LOC100505592
- FGD5-AS1 (FGD5 antisense RNA 1)
- EIF4EBP2 (eukaryotic translation initiation factor 4E binding protein 2)
- TIA1 (TIA1 cytotoxic granule associated RNA binding protein)
- LRRC31 (leucine rich repeat containing 31)
- SLC2A13 (solute carrier family 2 member 13)
- ZYG11B (zyg-11 family member B, cell cycle regulator)
- PPARA (peroxisome proliferator activated receptor alpha)
- ZNF513 (zinc finger protein 513)
- RMDN2 (regulator of microtubule dynamics 2)
- PSMC2 (proteasome 26S subunit, ATPase 2)
- KIRREL3 (kirre like nephrin family adhesion molecule 3)
- PRRG1 (proline rich and Gla domain 1)
- CCDC63 (coiled-coil domain containing 63)
- LYPD6 (LY6/PLAUR domain containing 6)
- VIP (vasoactive intestinal peptide)
- SNX31 (sorting nexin 31)
- EML5 (EMAP like 5)
- ZNF189 (zinc finger protein 189)
- VPS13B (vacuolar protein sorting 13 homolog B)
- SEC24D (SEC24 homolog D, COPII component)
- EPHA3 (EPH receptor A3)
- ADAMTS5 (ADAM metallopeptidase with thrombospondin type 1 motif 5)
- AQP9 (aquaporin 9)
- LINC00323 (long independently transcribed non-coding RNA 323)
- FCGR3B (Fc gamma receptor IIIb)
- IMPA1 (inositol monophosphatase 1)
- DNAJC1 (DnaJ heat shock protein family (Hsp40) member C1)
- SESTD1 (SEC14 and spectrin domain containing 1)
- PDK3 (pyruvate dehydrogenase kinase 3)
- IFNG (interferon gamma)
- NEFM (neurofilament medium chain)
- CRMP1 (collapsin response mediator protein 1)
- PWWP2A (PWWP domain containing 2A)
- KMT2E (lysine methyltransferase 2E (inactive))
- LOC339666 (uncharacterized LOC339666)
- SDHAF3 (succinate dehydrogenase complex assembly factor 3)
- FOLH1 (folate hydrolase 1)
- CTSO (cathepsin O)
- CMKLR2 (chemerin chemokine-like receptor 2)
- C8orf34 (chromosome 8 open reading frame 34)
- ATXN10 (ataxin 10)
- SPIRE2 (spire type actin nucleation factor 2)
- BORCS7 (BLOC-1 related complex subunit 7)
- SAP30L (SAP30 like)
- HYCC2 (hyccin PI4KA lipid kinase complex subunit 2)
